Set: Psychoses, Substance-Induced
Species: Homo sapiens
Database: Harmonizome dataset CTD Gene-Disease Associations
Link: http://ctdbase.org/detail.go?type=disease&acc=MESH:D011605
Set type: disease
Association: gene-disease associations by manual literature curation
Measurement: association by literature curation

Genes (370):
SLC6A3, SOD2, AKT1, PHB1, PICK1, HTR1A, RGS9, CAMK2B, HTR6, ACE, OPRM1, NPY1R, ADORA2A, ESR1, SNCA, GSTP1, GRM2, DRD2, CYP3A4, FOS, BDNF, SLC22A2, CYP2D6, PRL, CASP3,
TNF, CAT, MAPK1, BAX, DRD1, KCNH2, IL6, MAPK3, POMC, ABCB1, EGR1, JUN, BCL2, NPY, PENK, CRH, CYP1A2, HTR2C, TH, FOSB, CYP2C19, RELA, CYP2C9, IFNG, GABRA1,
GABRG2, HTR2A, NR3C1, NOS2, HMOX1, TAC1, IL1B, SLC6A4, JUNB, GAD1, MAPK8, DRD3, MAOB, GRIN2B, VEGFA, GSK3B, SOD1, CNR1, GRIN1, GRIN2A, CREB1, NFKB1, GFAP, CXCL8, HOMER1,
HMGCS1, CYP3A5, PDYN, AVP, BCL2L1, CASP9, GRIA1, DDIT3, ARC, CAMK2A, TRH, IL10, GRM1, NOS1, PTGS2, GAL, GDNF, CYP2B6, CTNNB1, CDK5, FGF2, GAP43, MAOA, CYP2E1, APP,
CASP7, PVALB, NUPR1, ALDH1A1, PARP1, COMT, DUSP1, IL4, TP53, GAD2, MMP9, NGF, CCL2, GABRB2, GRIA2, NR1I2, IGF1, GNAI2, AGT, DBH, PPP1R1B, PRKCG, CYP1A1, REN, MAPK14,
S100B, GRIK2, ACHE, IL2, CALCA, CASP8, OPRK1, LHB, ICAM1, PRKCB, NTRK2, NFKBIA, RGS4, DRD4, GAPDH, CTSD, ABCC3, MAP2, ASNS, HTR3A, MBP, IL1A, CYP2C8, INHBE, EGR2,
CCND1, INS, CES2, PDE10A, SLC17A6, HSPA8, RGS2, OPRD1, LEP, SULT1A1, ADRB1, HRH1, PRKCD, SREBF1, SLC22A1, NQO1, PLP1, NR4A1, EDN1, DEPP1, CCK, GNAS, HSPA5, SLC18A2, SLC22A7,
GRM5, HSPA1A, LPL, PLCD4, MAPT, NR3C2, GABRB3, SREBF2, CCL3, EGFR, ALB, PLAT, EGR3, GRIK5, SLC17A7, PPARG, ABCB11, SYP, CDKN1A, DUSP6, TGFB1, PER1, UGT1A1, DLG4, HTR1B,
CAMK4, ABCG2, CCL5, LDLR, EIF4EBP1, SGK1, PLCG1, MMP13, MYC, FOSL2, GABRD, FSHB, NR1D1, TIMP1, PER2, ASAH1, STAT3, FAS, HMGCR, BAD, GABRA4, RELN, GRIA3, GJA1, HPCA,
ATF3, NPPA, CDKN1B, CYP2A6, DDC, NFE2L1, EFNB3, TFRC, NFE2L2, RAC1, ST13, COL1A1, GSK3A, SLC6A2, TAAR1, CALM2, LSS, INHA, GABRA6, GSTM1, CHAT, CTSK, NCAN, CXCL10, FNDC4,
ME1, BAK1, CMTM5, RASGRF1, ELK1, TAGLN, GOT2, HIF1A, MAPK9, CRYAB, PRKCZ, HTR2B, GSR, EFNA2, ENO1, ADORA1, CTSB, MAP1B, NR0B2, S100A9, SNAP25, CCKBR, TRIM63, GDPD3, NRN1,
WIPI1, MPO, IGF1R, TIMP2, SERPINB1, HTR7, ATP2A2, CX3CL1, PRKCE, GLUL, GRIN2C, AIFM1, ATP6V1B2, REM2, EPO, HSD11B2, PTK2, ADIPOQ, ABCC1, GPX1, STAR, SLC22A5, NSF, HSF1, SCD,
CYCS, FABP1, CDK4, MMP2, SC5D, GH1, CREM, ADRB2, ANO3, SYT4, PPP3R1, POR, CARTPT, NDUFV2, RPH3A, TRHR, ADCY8, STRIP2, UGT1A4, GSTM2, TGFB2, SRC, PPP3CA, GRIK1, GSTT1,
EGF, BIRC5, SLC2A3, OXT, CASP4, KCNA1, HDC, UBC, CASP12, NR4A2, CTSL, CYP11A1, HPCAL4, IL12B, KCNN2, G6PD, FN1, NTS, TLR4, ATF4, APOE, PRKACB, PLCB1, GABRA2, PRKACA,
NTF3, CLU, VIM, SLC32A1, VCAM1, ATF6, JUND, ABCC2, PLEKHG1, TMEM125, SYT9, MMP3, RB1, FOSL1, SCG2, HSP90AA1, PPARGC1A, BNIP3, CALM1, SIGMAR1
